Set: associative learning (GO:0008306)
Species: Caenorhabditis elegans
Database: WormEnrichr library GO Biological Process GeneRIF
Set type: genes linked to the term through PubMed papers that mention both

Genes (14):
- asic-1 (Degenerin-like protein asic-1)
- casy-1 (Calsyntenin C-terminal domain-containing protein;Secreted calsyntenin-1)
- crh-1 (CREB homolog crh-1)
- daf-2 (Insulin-like receptor subunit beta;Protein kinase domain-containing protein;receptor protein-tyrosine kinase)
- eat-2 (Neuronal acetylcholine receptor subunit eat-2)
- glr-1 (Glutamate receptor 1)
- gpa-14 (Guanine nucleotide-binding protein alpha-14 subunit)
- magi-1 (Guanylate kinase;Membrane-associated guanylate kinase, WW and PDZ domain-containing protein 2;PDZ domain-containing protein)
- mps-1 (MiRP K channel accessory Subunit)
- msi-1 (RNA-binding protein Musashi homolog 1)
- nmr-1 (LITAF domain-containing protein)
- ntc-1 (Nematocin)
- ntr-1 (G-protein coupled receptors family 1 profile domain-containing protein;Nematocin receptor 1)
- unc-104 (Kinesin-like protein unc-104)
